Gene list: Depression
Species: Homo sapiens
Database: Harmonizome dataset GAD Gene-Disease Associations
Association: gene-disease associations curated from genetic association studies
Measurement: genetic association by data aggregation from genome-wide association and other genetic association studies

Genes (146):
DRD2 IL1RN LTA4H SERPINE1 PPARG CDH17 DRD3 SLC6A2 TBX21 P2RX7 FKBP5 GRIA3 PSEN1 PDLIM5 SLC6A3 HTR6 GHRL CREB1 MCTP2 MAPT SLFN12L ADRA2A CSNK1E BDNF FZD3
RAPGEF3 EIF3F SOD2 ADRB2 MIR30E ATP6V0A1 BICC1 RHCG AANAT AGT RORA OXTR DVL2 GAD1 GNB3 CRHR2 PTGS2 DRD4 GSK3B NTRK3 PDE1A CYP2C19 EPHB1 DTNBP1 IL6
GRM7 ZEB2 CDH13 CLOCK LEP PER2 BMAL1 TSC2 TPH1 TNF SV2B AR APOE LTA DBP VPS33B HTR1A HTR2C CHAT TCF4 AXIN2 TIMELESS MTHFR KCNK2 CRY2
CYP1A2 PRKCH LEF1 TGFB1 ACE PDE9A CRHR1 SPR ASMT NR1D1 CNTF BHLHE40 PSMD9 CD3E BHLHE41 RGMA CLASP2 BMAL2 COMT CNR1 PSMB4 NLGN1 ATXN3 MTR PER3
UCN3 NFIL3 CRP IFNAR1 DISC1 CRH SLC6A1 XBP1 HTR2A ALOX5AP WNT7A ABCB1 IL1B NRG1 MTHFD1 GAD2 CYP2C9 PON1 CACNA1C CHRM2 NPAS2 MYO3A NFATC2 MYT1L GSTT1
HTR3A GSTM1 TP53 HTR1B TPH2 PER1 CRY1 DAOA NPY SLCO1C1 GRM8 NR3C1 PLA2G4A MAOA PDE11A EMX2 TSNAX NTRK2 STAT3 CYP2D6 SLC6A4
